# cytoplasm protein quality control by the ubiquitin-proteasome system

Organism: Homo sapiens
Source: Gene Ontology annotations
Aspect: biological process
Evidence codes: IBA biological aspect of ancestor; IDA direct assay; IMP mutant phenotype

The chemical reactions and pathways resulting in the breakdown of misfolded proteins in the cytoplasm, which are targeted to cytoplasmic proteasomes for degradation.

Genes annotated directly (3):
- RNF126 (ring finger protein 126): involved in, IMP PMID:24981174; IBA
- UBR4 (ubiquitin protein ligase E3 component n-recognin 4): involved in, IDA PMID:29033132
- UBR5 (ubiquitin protein ligase E3 component n-recognin 5): involved in, IDA PMID:29033132

Identifier: GO:0071629
Synonyms: cytoplasm-associated proteasomal ubiquitin-dependent protein breakdown; cytoplasm-associated proteasomal ubiquitin-dependent protein catabolism; cytoplasm-associated proteasomal ubiquitin-dependent protein degradation; ubiquitin-dependent catabolism of misfolded proteins by cytoplasm-associated proteasome
Parent terms: is a proteasome-mediated ubiquitin-dependent protein catabolic process; is a cytoplasm protein quality control; part of cellular response to misfolded protein
